# Lmo7

Organism: Mus musculus
Source: miEAA, miRTarBase mature

microRNAs (4):
mmu-miR-1950, mmu-miR-3061-3p, mmu-miR-3076-3p, mmu-miR-338-3p
